Organism: Candida parapsilosis CDC317
Source: Gene Ontology annotations (part 1 of 2)
Aspect: molecular function
Further genes annotated only to more specific terms: 2678
Evidence codes: ND no data

Genes annotated directly: enables, ND (3270):
CPAR2_214080, CPAR2_102970, CPAR2_202960, UTP13, DAD4, CPAR2_803140, VPS52, LRG1, TAF14, FGR41, CPAR2_105870, CPAR2_100350, CPAR2_200460, CPAR2_804770, CPAR2_801840, CPAR2_403720, CPAR2_201750, CPAR2_203190, CPAR2_703210, CPAR2_212830, CPAR2_303970, CPAR2_600770, GAC1, CPAR2_502010, CPAR2_213490,
PDI1, CPAR2_204130, CPAR2_104070, CPAR2_402370, CPAR2_805600, PRE9, BNI4, SRR1, CPAR2_703180, CPAR2_704040, CPAR2_207920, CPAR2_203550, CAC2, CPAR2_500490, CPAR2_300780, CPAR2_213270, SOL3, CPAR2_407670, AFT2, NAG6, CPAR2_400095, CPAR2_207560, CPAR2_802090, CPAR2_500070, CPAR2_205370,
PHO87, CPAR2_103430, CPAR2_208470, CPAR2_406220, CPAR2_101820, CPAR2_205590, CPAR2_204400, CPAR2_804910, CPAR2_806500, CPAR2_603050, CPAR2_106150, ERV29, SMT3, CPAR2_500790, CPAR2_702410, CPAR2_503940, CPAR2_301850, QCR8, CPAR2_401500, YAF9, CPAR2_601400, CPAR2_808580, FAV1, CPAR2_109040, VPS35,
CPAR2_601160, MRPL40, ITS2, CPAR2_503670, RET2, RPL82, CPAR2_703360, CPAR2_802450, CPAR2_204020, CPAR2_600180, EXO70, PSY2, CPAR2_703380, CPAR2_102510, CPAR2_701470, CPAR2_104080, CPAR2_107790, SFT2, CPAR2_303190, ASF1, CTA9, UTP15, CPAR2_206350, MRPL4, REI1,
CPAR2_210680, NRG1, CPAR2_800580, CPAR2_501810, ATG9, APM1, CPAR2_203740, GUK1, CPAR2_300140, CPAR2_402250, CPAR2_204600, CPAR2_109460, CPAR2_302070, EPL1, CPAR2_603120, CPAR2_501040, CPAR2_106870, CPAR2_603320, CPAR2_109300, CPAR2_300600, FOL1, CPAR2_200620, IRA2, TOM7, CPAR2_806930,
CTA1, CPAR2_200830, CPAR2_212730, RAD52, CPAR2_400090, CPAR2_102570, CPAR2_106470, PSD1, CPAR2_208700, CPAR2_300890, PRE5, CSR1, CPAR2_213070, CPAR2_803590, CPAR2_104160, PHR2, CPAR2_208750, CPAR2_204450, CPAR2_401750, KSR1, CPAR2_205410, CPAR2_702850, CPAR2_203540, CPAR2_301550, YST1,
CPAR2_301690, CPAR2_301440, CPAR2_108520, CPAR2_207950, CPAR2_500320, CTF8, CPAR2_211300, HSM3, CPAR2_802270, CPAR2_100760, VPS53, CPAR2_202160, CPAR2_208610, CPAR2_300280, CPAR2_805910, CPAR2_303870, VPS11, CPAR2_502620, nad1, CPAR2_210780, PET100, SSR1, CPAR2_404070, ENP1, CPAR2_702070,
CPAR2_808360, CPAR2_807080, CPAR2_406670, CPAR2_704050, RME1, HIR1, STE4, CPAR2_213220, CPAR2_601780, TRS20, CRD2, CPAR2_501110, DCG1, NBP2, MFG1, RPS12, CPAR2_202030, CPAR2_203420, CPAR2_501120, CPAR2_702350, CPAR2_210760, CPAR2_809010, ORC1, SSU1, NMA111,
CPAR2_213850, MAK21, CPAR2_602170, CPAR2_206560, CPAR2_406140, TIM13, CPAR2_808090, GLO2, CPAR2_404010, CPAR2_406905, CPAR2_106700, CPAR2_301430, CLB4, CPAR2_103520, CPAR2_210050, CPAR2_401140, YMC1, CPAR2_210410, CPAR2_103990, CPAR2_301450, SEC61, CPAR2_802910, CPAR2_702150, CHO2, CPAR2_212120,
CPAR2_100560, CPAR2_807160, CPAR2_302590, CPAR2_200060, HWP1, CPAR2_204090, CPAR2_407800, CCW14, CPAR2_301140, CPAR2_401700, CPAR2_500820, AVT1, CPAR2_601990, CPAR2_103320, CPAR2_602240, EST3, CPAR2_806360, CPAR2_808900, CPAR2_205570, CPAR2_212330, CPAR2_101470, HOM3, CPAR2_804550, CPAR2_110300, MDM34,
CPAR2_210060, CPAR2_212300, URA7, CPAR2_302260, CPAR2_301680, CPAR2_407540, CPAR2_213590, CPAR2_405200, CPAR2_503240, CPAR2_201050, RGA2, CPAR2_700610, BFA1, CPAR2_703060, CPAR2_402940, CPAR2_302730, CPAR2_204050, CDC39, CPAR2_402850, RRP9, MVB12, CPAR2_602750, CPAR2_100550, CPAR2_503590, CPAR2_205100,
CPAR2_600780, CPAR2_212150, RIM9, CPAR2_603470, CPAR2_804070, CPAR2_603060, CPAR2_101750, CPAR2_204900, ARC1, CPAR2_600610, CPAR2_207660.1, CPAR2_802050, CPAR2_107930, CPAR2_403710, GVP36, CPAR2_203580, CPAR2_302760, CPAR2_501250, NUP60, ESC4, CPAR2_805130, CPAR2_107750, CPAR2_212750, CPAR2_302470, RPC31,
CPAR2_203260, CPAR2_107580, CPAR2_501320, RPS25B, CPAR2_210030, CPAR2_205710, CPAR2_200700, CPAR2_502220, RPP0, CPAR2_204510, CPAR2_108700, CPAR2_501980, ATG15, CPAR2_208910, CPAR2_402490, CPAR2_704230, CPAR2_407200.1, CPAR2_107050, CPAR2_503570, MEC3, CPAR2_104720, CPAR2_210330, CPAR2_405060, PGA53, CPAR2_211020,
ATP14, BUD2, CPAR2_101590, CPAR2_702630, CPAR2_501530, TRS33, PEP12, CPAR2_808490, CPAR2_403730, SRP40, MSN5, CHS1, CPAR2_201120, ALS3, CPAR2_206960, CPAR2_200500, CPAR2_210040, CPAR2_802220, TOM22, CPAR2_201960, CPAR2_401070, RCY1, GSG1, CPAR2_208450, VPH2,
CPAR2_109400, SAC6, CPAR2_402440, CPAR2_302080, SEC13, CPAR2_401200, CPAR2_202890, CPAR2_210980, SUI1, CPAR2_800670, CPAR2_406630, CPAR2_107950, CPAR2_703420, CPAR2_301630, CPAR2_100400, CPAR2_210400, CPAR2_201040, CPAR2_302680, CPAR2_202650, GRR1, MAK32, CPAR2_804260, COX6, CPAR2_406860, CPAR2_205760,
PRI2, CPAR2_211460, CPAR2_701530, CPAR2_210730, CDC3, CPAR2_801320, CPAR2_500010, CPAR2_200250, CPAR2_405180, TPD3, CPAR2_203370, CPAR2_202810, LSP1, CPAR2_301220, CPAR2_101300, USO1, CPAR2_702880, CPAR2_108915, CPAR2_104460, CPAR2_106370, CPAR2_600390, CPAR2_807430, GYP8, PUP2, CPAR2_805140,
CPAR2_212500, VPS20, TRP5, CAS5, CPAR2_212450, SSN6, CPAR2_807630, CPAR2_805270, CPAR2_501280, CPAR2_214170, POP3, CPAR2_102290, CPAR2_503560, CPAR2_401610, CPAR2_802410, CPAR2_207650, CPAR2_806400, TUS1, CPAR2_807490, CPAR2_105850, ECM29, RCT1, ARG11, OP4, CPAR2_802390,
CPAR2_209940, CPAR2_801735, CPAR2_807530, CPAR2_404690, CPAR2_601500, CPAR2_103250, CPAR2_402030, CPAR2_503210, NIT3, CPAR2_210130, CPAR2_500240, TLG2, VRG4, MRT4, CHT22, CPAR2_109030, CPAR2_211140, CPAR2_501845, CPAR2_502480, CPAR2_211640, KAR4, CPAR2_804570, NHP6A, CPAR2_212650, CPAR2_401490,
ERV25, CTA6, CPAR2_702360, CPAR2_200170, MRPL37, LEU5, UFE1, CPAR2_401920, CPAR2_601510, CPAR2_407220, KTR4, CPAR2_407020, FLC1, CPAR2_201300, CPAR2_806940, CPAR2_701990, CPAR2_807200, TIM21, CPAR2_406410, CPAR2_600310, CPAR2_808540, CPAR2_601610, CPAR2_803740, CPAR2_803570, CPAR2_108490,
CPAR2_300710, RPM2, PIR1, CPAR2_302790, CPAR2_603270, CPAR2_805800, CPAR2_807010, COX19, CPAR2_207300, CPAR2_701840, RAV2, LPT1, CPAR2_503820, HBR3, SDC1, CPAR2_202380, CPAR2_702130, SWD3, CPAR2_210320, CPAR2_702700, GPR1, FGR29, CPAR2_107070, YAE1, YHM2,
CPAR2_103360, CPAR2_600890, CPAR2_406890, CPAR2_502400, CPAR2_210190, CPAR2_503790, KRE62, MET3, CPAR2_404970, CPAR2_203920, ANT1, AGA1, CPAR2_807850, CEX1, CPAR2_806870, CPAR2_808520, CPAR2_202920, CPAR2_302750, CPAR2_209900, CPAR2_601460, OPY2, CYP1, PGA23, SEC34, CPAR2_101500,
PGA45, CPR6, SHE3, CPAR2_109350, CPAR2_302020, CPAR2_208020, CPAR2_105830, SPA2, CPAR2_300090, CPAR2_205630, CPAR2_702480, ABD1, CPAR2_603740, ADE6, CPAR2_804440, MOB2, CPAR2_304120, CPAR2_502450, CPAR2_201130, CPAR2_808750, CPAR2_206850, NTF2, CPAR2_700350, BBC1, CPAR2_702860,
CPAR2_803040, RPS21B, CPAR2_804210, IRR1, STB3, CPAR2_213380, CPAR2_208500, CSA1, CPAR2_805780, CPAR2_201390, CPAR2_403020, CPAR2_106920, CPAR2_213510, IST2, CPAR2_109710, CPAR2_106830, RBE1, CPAR2_200960, CPAR2_502410, ECM3, CPAR2_700890, CPAR2_100020, MRPL27, COX13, CPAR2_104540,
SSF1, PEX7, CPAR2_202860, CPAR2_211190, CPAR2_202390, MON2, CPAR2_501600, CPAR2_800380, CPAR2_302940, ARO2, CPAR2_302550, CPAR2_504210, CPAR2_104110, NPL4, CPAR2_302180, CPAR2_800030, CPAR2_205350, CPAR2_103060, CPAR2_600580, CPAR2_209920, CPAR2_202560, CPAR2_702690, CPAR2_201620, THI13, PGA58,
CPAR2_201370, CPAR2_803860, CPAR2_106910, CDC13, CPAR2_502190, CPAR2_403820, MEP2, CPAR2_109430, CPAR2_208200, CPAR2_211980, MMS22, CPAR2_800410, LEM3, TIM12, CPAR2_402020, DAD3, HMO1, CPAR2_203700, HCH1, ATF1, CPAR2_109100, PRO3, CPAR2_600350, CPAR2_805230, CPAR2_801830,
RBP1, CPAR2_102690, CPAR2_700060, CPAR2_300660, CNS1, CPAR2_200930, CPAR2_502790, CPAR2_201080, CPAR2_807240, SNT1, CPAR2_602220, CPAR2_203090, ARO3, PEA2, CPAR2_502730, CPAR2_303470, CPAR2_103700, CPAR2_300060, CPAR2_201950, CPAR2_103600, CPAR2_204140, CPAR2_210930, CMD1, RIM8, FZO1,
CPAR2_106480, ALG6, CPAR2_212050, CPAR2_102640, CPAR2_601720, HOC1, HAT2, CPAR2_402500, CPAR2_106420, CPAR2_209040, TSM1, RVS161, CPAR2_213160, CPAR2_300050, CPAR2_105370, CPAR2_403050, CPAR2_601890, LAS1, CPAR2_108000, CPAR2_100660, CPAR2_208140, CPAR2_103580, CPAR2_206470, CPAR2_300850, FRP3,
CPAR2_208510, CPAR2_109140, MSN4, CPAR2_204550, FKS1, CPAR2_803270, CPAR2_301030, CPAR2_105000, CTA26, CPAR2_303990, UTP20, CPAR2_406090, CPAR2_807610, CPAR2_502710, ARP8, CPAR2_201060, AMN1, CPAR2_805160, CPAR2_404080, CPAR2_206830, CPAR2_107330, CPAR2_212930, CPAR2_301890, WOR4, CPAR2_600080,
CPAR2_213100, CPAR2_405130, CPAR2_807230, MRPL36, CPAR2_502570, CST5, KRE6, CPAR2_501620, TIM54, RPL30, PGA30, CPAR2_205390, CPAR2_800130, CPAR2_104200, COX5, CPAR2_808470, CPAR2_802160, CPAR2_502850, CPAR2_103820, BUD5, CPAR2_806290, BUD14, KOG1, CPAR2_401340, CPAR2_211820,
CPAR2_405230, CPAR2_103190, RFG1, RDI1, CPAR2_213910, CPAR2_503640, CPAR2_104530, CPAR2_400500, CPAR2_602540, CPAR2_103880, CPAR2_211940, CPAR2_302280, CPAR2_207450, TCC1, CPAR2_403670, CPAR2_500460, CPAR2_102920, CPAR2_400220, CPAR2_208120, CPAR2_405070, CPAR2_210640, CPAR2_102010, CPAR2_602800, SAS10, SER2,
CPAR2_806730, CPAR2_702820, PCD1, SCP1, CPAR2_103610, CPAR2_204280, CPAR2_400990, CPAR2_806390, DOA4, CPAR2_807620, CPAR2_808630, SUI3, CPAR2_701320, CPAR2_401720, CPAR2_404030, CPAR2_601170, CPAR2_303830, CPAR2_102260, CPAR2_403160, CPAR2_600660, PUP3, MLP1, TVP18, CPAR2_703780, PGA5,
PES1, VAM3, HAP42, RPG1A, CPAR2_805250, CPAR2_206820, CPAR2_805920, RPN5, CPAR2_213050, CPAR2_210800, CPAR2_702180, SMI1, CPAR2_212170, CPAR2_402080, CPAR2_800800, VMA8, CPAR2_101200, CPAR2_303800, TUP1, CPAR2_209550, CPAR2_209720, CPAR2_406130, SPC19, CPAR2_103350, CPAR2_213720,
RHR2, ASN1, TEC1, CPAR2_108260, CPAR2_212800, VPS24, CPAR2_104340, SDS24, CPAR2_503280, CPAR2_207370, RPL15A, CPAR2_105140, CPAR2_703520, CPAR2_603000, CPAR2_201670, BUD6, CPAR2_103270, CPAR2_801400, CPAR2_808440, RBT51, CPAR2_202120, NMT1, VTC3, CPAR2_210850, DIP2,
CPAR2_210210, CPAR2_808190, CPAR2_106690, CPAR2_101740, CDC50, SSY1, VPS41, RPP1, CPAR2_405750, RIB3, CPAR2_204290, CPAR2_108900, HYR3, SIP5, CPAR2_300030, CPAR2_501830, CPAR2_801790, CPAR2_207790, GCD1, ROM2, CPAR2_403940, TIP20, PEX13, TIM22, CPAR2_600620,
CHT21, CRZ1, GDS1, CPAR2_301300, CPAR2_806100, DSE1, CPAR2_201850, CPAR2_202630, CPAR2_105040, CPAR2_402330, CPAR2_107830, CPAR2_301320, CPAR2_212920, CPAR2_804450, CPAR2_403950, GAL102, CPAR2_402970, CPAR2_406210, CPAR2_301620, CDC6, IDI1, GLE2, CPAR2_602100, CPAR2_502080, RIC1,
STP1, CPAR2_200010, CPAR2_402280, CPAR2_603640, nad2, ARX1, CPAR2_302820, CPAR2_803100, LPG20, CPAR2_808340, BCR1, CPAR2_212130, CPAR2_702910, ENP2, CPAR2_106970, CKB1, SFP1, CPAR2_100910, CPAR2_207750, CPAR2_602250, CPAR2_302440, CPAR2_200020, CPAR2_403310, GCD7, CPAR2_603380,
CPAR2_107920, MAF1, CPAR2_501070, CPAR2_104100, CPAR2_400590, CPAR2_500270, PWP1, CPAR2_500860, CPAR2_807020, GAP4, CPAR2_807830, CPAR2_503700, PGA14, DOA1, CPAR2_602120, CPAR2_803690, KRE1, CPAR2_300900, CPAR2_207390, MSB1, CPAR2_303260, CPAR2_302240, CPAR2_400170, CPAR2_503400, SEC72,
CPAR2_101520, CPAR2_501350, CPAR2_803440, STD1, PHO13, CPAR2_211700, CPAR2_100630, BRO1, CPAR2_208850, ELC1, CPAR2_603330, VAN1, CPAR2_602840, CPAR2_213870, CPAR2_500900, CPAR2_106560, 25S rRNA, TOM70, CPAR2_701680, CPAR2_207470, CPAR2_806540, CPAR2_700310, CTM1, SUN41, CPAR2_700050,
PGA25, CPAR2_403200, VPS13, VPS22, SEC6, CPAR2_403650, SNG4, CPAR2_500650, FGR34, WBP1, NBN1, YNK1, SCW11, CWH8, CPAR2_702620, CPAR2_303700, CPAR2_107980, CPAR2_501950, GEA2, PMM1, CPAR2_601530, EXM2, CPAR2_200630, CPAR2_206890, PHO86,
CPAR2_109830, CPAR2_300880, CPAR2_500220, KAR9, CPAR2_212790, CPAR2_701790, CPAR2_702220, CPAR2_407930, CPAR2_303850, STF2, CPAR2_403680, MED3, CPAR2_102360, CPAR2_207190, CPAR2_702610, CPAR2_106390, CPAR2_208860, CPAR2_207550, CPAR2_210160, CPAR2_807120, CPAR2_304180, CPAR2_801690, PHR3, CPAR2_201590, CPAR2_104320,
CPAR2_110060, CYC3, PET127, CPAR2_806110, CPAR2_404120, CPAR2_701980, CPAR2_700540, HRQ2, CPAR2_701710, RPP1B, ATP16, CPAR2_300300, CPAR2_207970, CPAR2_108940, CPAR2_805430, CPAR2_406880, RPN10, CPAR2_106050, HSP12, CPAR2_102520, CPAR2_110320, NUP188, CPAR2_103040, ATS1, CPAR2_502090,
NUP159, RPS6A, ASE1, CPAR2_300640, ARP1, CPAR2_301940, CPAR2_405990, CPAR2_104490, CPAR2_402060, YHM1, CPAR2_206770, CPAR2_501690, CPAR2_500350, CPAR2_808740, CPAR2_407050, CRN1, CPAR2_501370, CPAR2_805420, CPAR2_702500, CPAR2_405000, ISY1, WSC4, CPAR2_208830, CPAR2_401760, TRY4,
CPAR2_210770, PGA54, CPAR2_500340, RTS1, AGC1, PGA38, CPAR2_201260, CPAR2_200050, RLP24, SOG2, ULP3, CPAR2_600840, CPAR2_806340, SYN8, CPAR2_302970, MIT1, IQG1, CPAR2_407910, PTH2, CPAR2_602380, SEC5, CPAR2_701120, CPAR2_207590, QCR7, CPAR2_807510,
FGR47, CPAR2_107960, CPAR2_403360, MHP1, CPAR2_703900, CPAR2_106410, CPAR2_101170, CPAR2_401100, SKI3, CPAR2_805650, PGA52, GYP7, CPAR2_204340, CPAR2_212960, CPAR2_302090, CPAR2_211530, VID21, PSD2, CPAR2_106530, CPAR2_201860, CYT2, CPAR2_800160, DIE2, GPI19, SPR1,
CPAR2_808680, CPAR2_804870, CPAR2_107420, SGT1, FAA21, CPAR2_101770, RAX2, CPAR2_100730, CPAR2_807590, CPAR2_303900, UBC15, RXT3, CPAR2_206180, CPAR2_400530, CPAR2_212070, CPAR2_205480, CPAR2_302490, SEP7, 5.8S-rRNA, CPAR2_100920, RAD14, CPAR2_704270, CPAR2_208880, CPAR2_300570, DJP1,
CPAR2_807000, PRC3, CPAR2_204920, CPAR2_401000, CPAR2_104930, CPAR2_110170, NCE4, ASR1, VAC7, TIF34, CPAR2_207440, CPAR2_503810, DUG3, CPAR2_301840, CPAR2_602020, CPAR2_500890, CPAR2_800500, SVF1, NOT5, MIF2, CPAR2_211310, SAM35, CPAR2_109270, CPAR2_807470, CPAR2_801820,
CPAR2_808210, CPAR2_105900, CPAR2_803620, UTP21, CPAR2_805770, SWC4, SEC7, CPAR2_209030, ERG28, CPAR2_501190, CPAR2_109380, CPAR2_702050, CPAR2_101560, CPAR2_213210, CPAR2_202540, CPAR2_603580, ALS11, CPAR2_202230, SET6, CPAR2_701090, FEN12, TIP41, CPAR2_600970, CPA1, GCD2,
CPAR2_200600, ERV1, CPAR2_206420, CPAR2_108310, SEC3, SLK19, CPAR2_700410, CPAR2_301240, CPAR2_109750, NOC4, SMI1B, SPC2, MDS3, CPAR2_207350, SET1, KTI11, CPAR2_202760, TRX2, CPAR2_601850, CPAR2_403450, CPAR2_601560, CWH41, CPAR2_105460, CPAR2_404350, CPAR2_303000,
CPAR2_213190, PIN3, CPAR2_205920, CPAR2_601360, RRP42, CPAR2_300940, CPAR2_107030, CPAR2_804500, CPAR2_401410, NGG1, EAF6, CPAR2_803970, BPH1, CPAR2_204490, SSY5, CPAR2_500430, CPAR2_806600, ASK1, CPAR2_105450, CPAR2_214000, CPAR2_603300, CPAR2_201020, CPAR2_600930, YKT6, BUD22,
CPAR2_808730, CPAR2_103980, CPAR2_211320, CPAR2_200720, CPAR2_806460, CPAR2_404740, UCF1, RIB5, CPAR2_102720, PEX8, ALS7, CPAR2_702580, DDR48, FGR16, ERP5, CPAR2_109930, SOK1, CPAR2_403860, GPI2, GDT1, CPAR2_401670, CPAR2_301380, FAR1, DFI1, CPAR2_211030,
CPAR2_200990, CPAR2_303380, RRS1, CPAR2_402130, BUD31, CPAR2_106300, CPAR2_201980, CPAR2_502800, RPL8B, CPAR2_205875, CPAR2_303220, CPAR2_407430, CPAR2_212630, CPAR2_603260, CPAR2_402150, INN1, CPAR2_201640, DOT1, CPAR2_106850, CPAR2_808850, CPAR2_407010, CPAR2_301310, CPAR2_800010, CPAR2_210700, CPAR2_103210,
AGP2, AAC1, ARV1, CPAR2_703440, CPAR2_602930, CPAR2_107900, CPAR2_212410, CPAR2_800490, CPAR2_204660, CPAR2_300510, TOS1, CPAR2_207530, CPAR2_808000, CPAR2_806420, CPAR2_802360, CPAR2_404040, CPAR2_703960, GNP1, CPAR2_800110, CPAR2_101950, CPY1, CPAR2_404650, CPAR2_106600, CPAR2_303160, NPL6,
CPAR2_403580, CPAR2_703570, CPAR2_104120, CPAR2_207180, CPAR2_203600, CPAR2_400380, ECM21, PRE1, PSF3, TRA1, CPAR2_702520, COI1, CPAR2_206100, PGA59, CPAR2_208800, CPAR2_602680, ARP4, CPAR2_802180, NAP1, CSO99, PTC6, CPAR2_104880, RPN4, CPAR2_201700, CPAR2_405520,
CPAR2_703590, BLP1, CPAR2_406060, CRC1, CPAR2_804470, HIT1, CPAR2_100565, CPAR2_106950, CPAR2_703120, CSC25, CPAR2_209320, CPAR2_201190, CPAR2_602670, MTR2, CPAR2_212900, RPL6, CPAR2_302610, CPAR2_304250, CPAR2_603610, CPAR2_602960, CPAR2_200870, CPAR2_200910, CPAR2_601420, CPAR2_600910, CPAR2_200680,
CPAR2_700440, CPAR2_211220, RPR2, CPAR2_302010, CPAR2_403870, CPAR2_302430, CPAR2_503800, CPAR2_207070, CPAR2_407260, CPAR2_108330, CPAR2_212480, TYR1, CPAR2_200350, CPAR2_209980, RMS1, CPAR2_100600, CPAR2_212340, CPAR2_302170, CPAR2_703490, CPAR2_700550, CPAR2_100390, ATP17, CPAR2_202790, SAM37, CPAR2_502070,
CPAR2_805760, CPAR2_210720, CPAR2_804850, CPAR2_100880, CPAR2_404270, CPAR2_501300, CPAR2_107320, FAV3, CPAR2_106010, CPAR2_407150, CPAR2_600260, CPAR2_805240, CPAR2_806880, CPAR2_206210, CPAR2_108240, PGA27, CPAR2_205050, CPAR2_603030, CPAR2_807580, CPAR2_109010, ECM33, IPT1, CPAR2_503380, CPAR2_403340, CPAR2_104300,
CPAR2_300360, CPAR2_502260, CPAR2_702430, CRG1, BAS1, CPAR2_300560, TSC11, SLS1, ALP1, CPAR2_300990, CPAR2_107800, CPAR2_703370, CPAR2_101050, CPAR2_205850, TMA19, EAF7, CPAR2_702900, CPAR2_109080, CPAR2_300530, CPAR2_100690, CDC27, CPAR2_407160, YVC1, CPAR2_404470, CPAR2_502970,
DOS2, CPAR2_401570, CPAR2_200270, CPAR2_102650, LMO1, CPAR2_106190, CPAR2_407590, CPAR2_104700, CPAR2_302780, SIM1, CPAR2_210530, JIP5, CPAR2_808160, CPAR2_301880, CPAR2_212580, CPAR2_405850, CPAR2_202400, RAD9, CPAR2_213990, CPAR2_101540, DOT6, CPAR2_403240, CPAR2_808300, CPAR2_407870, CPAR2_102150,
IMG2, MEX67, CPAR2_102900, CPAR2_301190, ECI1, PGA26, SMD3, RPL2, CPAR2_704280, CPAR2_404720, WSC2, CPAR2_202360, SSN8, CPAR2_104860, EMP24, CPAR2_801000, CPAR2_805860, PGA43, CPAR2_601010, ASG7, CPAR2_600030, PHR1, CPAR2_501500, CPAR2_500640, CPAR2_500310,
CPAR2_302420, TGL99, CPAR2_109230, CPAR2_806120, SNZ1, KTR2, CPAR2_500110, CPAR2_206450, CPAR2_500500, SLM2, CPAR2_401885, CPAR2_208300, CPAR2_404680, CPAR2_602710, CPAR2_403630, FMT1, GAP2, CPAR2_213330, NCE102, GPI13, SPT23, PGA34, CPAR2_209130, PGA22, CPAR2_502880,
CPAR2_801650, CPAR2_401030, KIS2, CPAR2_302710, CPAR2_206300, FGR39, CPAR2_400760, COX4, CPAR2_207520, SAM51, CPAR2_404870, RPS23A, CPAR2_204170, CPAR2_106890, ECM331, HOS3, CPAR2_101890, CPAR2_106570, CPAR2_602520, CPAR2_805570, PTC7, CPAR2_102560, CPAR2_303110, CPAR2_208810, GLO3,
CPAR2_804320, CPAR2_101130, CPAR2_103110, CPAR2_600010, CPAR2_503370, MUC1, CPAR2_209750, SGA1, CPAR2_108650, CPAR2_407490, CPAR2_211380, ATP5, CPAR2_406560, CPAR2_202610, SEC22, MED16, CPAR2_806070, CPAR2_600980, CPAR2_303140, CSH3, CPAR2_808290, CEF1, CPAR2_405700, TRY5, RPF2,
PDR16, CPAR2_804020, CPAR2_201400, CPAR2_108150, VPS4, CPAR2_807220, CPAR2_103380, CPAR2_110480, CPAR2_205930, CPAR2_402580, CPAR2_200530, CPAR2_602610, ALS1, CPAR2_107650, CPAR2_206400, PAM16, CPAR2_403290, RBR3, CPAR2_801010, CPAR2_104270, CPAR2_802950, CPAR2_803380, MEA1, CPAR2_600640, CIC1,
18S-rRNA, CPAR2_107690, ALG5, CPAR2_504160, CPAR2_100170, SRD1, CPAR2_101040, CPAR2_603400, CPAR2_500930, FMP27, CPAR2_301510, CPAR2_405320, DAM1, CPAR2_806630, GCN4, CPAR2_104480, CPAR2_205300, CPAR2_104970, CPAR2_107110, CPAR2_600590, CPAR2_405220, CPAR2_303910, CPAR2_108510, CPAR2_803290, CPAR2_204970,
OSH3, TIM44, CPAR2_200890, CPAR2_501450, CPAR2_701240, CPAR2_209210, CPAR2_100520, CPAR2_107540, CPAR2_102130, CPAR2_104960, INO2, CPAR2_107520, CPAR2_303250, CPAR2_101380, CPAR2_503430, CPAR2_104640, VPS2, CPAR2_107480, MCI4, VTI1, NRM1, CPAR2_206140, CPAR2_209170, CPAR2_803390, CPAR2_801390,
CPAR2_803340, CPAR2_802030, CPAR2_209150, GRP1, CPAR2_107300, CPAR2_601000, CPAR2_601290, CPAR2_205800, RRP15, CPAR2_502250, RBT1, CPAR2_700640, CPAR2_208370, CPAR2_808910, CPAR2_601270, CPAR2_503050, ORM1, PEX5, CPAR2_803450, CPAR2_210790, CPAR2_110350, CPAR2_600820, CPAR2_401390, PEP8, PTR3

GO term: molecular_function
A molecular process that can be carried out by the action of a single macromolecular machine, usually via direct physical interactions with other molecular entities. Function in this sense denotes an action, or activity, that a gene product (or a complex) performs.
Identifier: GO:0003674
Synonyms: molecular function
Child terms with annotated genes: cytoskeletal motor activity (7); catalytic activity (1337); signal sequence receptor activity (3); structural molecule activity (65); transporter activity (300); binding (1534); electron transfer activity (20); antioxidant activity (18); protein folding chaperone (21); translation regulator activity (1); molecular transducer activity (3); molecular adaptor activity (138); molecular function regulator activity (75); molecular carrier activity (23); transcription regulator activity (124); general transcription initiation factor activity (18); molecular sequestering activity (2); fusogenic activity (1); ATP-dependent activity (179); protein-containing complex destabilizing activity (1); translation factor activity (14)
